Disease: Advanced Sleep Phase Syndrome
Species: Homo sapiens
Database: DisGeNET, all sources
UMLS: C0751758
Class: Disease or Syndrome

Score 0.3 or more (5):
AANAT, CRY1, NFIL3, RORC, BHLHE40

Score below 0.1, mostly text-mined (3):
PER2, PER3, CLOCK
